Organism: Homo sapiens
Source: miEAA, miRPathDB GO Biological process mature

microRNAs (2):
- hsa-miR-128-3p
- hsa-miR-524-5p

microRNA set: glucosylceramide metabolic process
